Organism: Homo sapiens
Source: Rat Genome Database Pathway Ontology annotations
Evidence codes: EXP inferred from experiment

Genes annotated directly: EXP from SMPDB (4):
- ACE (angiotensin I converting enzyme)
- AGT (angiotensinogen)
- AGTR1 (angiotensin II receptor type 1)
- REN (renin)

Pathway: candesartan pharmacodynamics pathway
The pathway of candesartan-target interaction and of the biochemical or physiological responses to drug. The drug is an antagonist of the angiotensin II receptor type 1. Genetic variations can cause differences in the response of the organism to the drug.
Identifier: PW:0002130
Parent terms: is a candesartan drug pathway
